Bartsocas-Papas Syndrome 1
Homo sapiens, Rat Genome Database disease ontology annotations

Identifier: DOID:9001939
Synonyms: Aslan multiple pterygium syndrome; BPS1; multiple pterygium syndrome, Aslan type; popliteal pterygium, lethal type; popliteal pterygium syndrome, Bartsocas-Papas type 1, multiple; popliteal pterygium syndrome, lethal type
Parent terms: is a popliteal pterygium syndrome
Evidence codes: EXP inferred from experiment; IAGP association of genotype and phenotype

Genes annotated directly (1):
- RIPK4 (receptor interacting serine/threonine kinase 4): EXP from CTD; IAGP from ClinVar; IAGP from OMIM; 1 more
